GO term: meiotic cell cycle
Species: Drosophila melanogaster
Database: Gene Ontology annotations
Description: Progression through the phases of the meiotic cell cycle, in which canonically a cell replicates to produce four offspring with half the chromosomal content of the progenitor cell via two nuclear divisions.
Identifier: GO:0051321
Parent terms: is a cell cycle; is a reproductive process; part of sexual reproduction
Child terms with annotated genes: meiotic cell cycle process (216)
Aspect: biological process
Evidence codes: IBA biological aspect of ancestor; IEA electronic annotation; IGI genetic interaction; IMP mutant phenotype; TAS traceable author statement

Genes annotated directly (18):
- ball (ballchen): involved in, IMP PMID:16230526
- bol (boule): involved in, IEA
- Brca2 (BRCA2, DNA repair associated): involved in, IEA
- c(2)M (crossover suppressor on 2 of Manheim): involved in, IMP PMID:18820465
- CanB2 (Calcineurin B2): involved in, IMP PMID:20561515
- fbl (fumble): involved in, IMP PMID:11238410
- Grip84 (Gamma-tubulin ring protein 84): involved in, IMP PMID:16236791; IBA
- Mcm5 (Minichromosome maintenance 5): involved in, IMP PMID:18820465
- Mps1 (Monopolar spindle 1): involved in, IMP PMID:18820465
- Myt1 (Myt1): involved in, IMP PMID:16107480; IBA
- neb (nebbish): involved in, IGI with nod PMID:9398441
- ord (orientation disruptor): involved in, IMP PMID:1459426
- pelo (pelota): involved in, IMP PMID:7588080
- Pp2B-14D (Protein phosphatase 2B at 14D): involved in, IGI with sra PMID:20561515
- SMC3 (Structural maintenance of chromosomes 3): involved in, IEA
- sra (sarah): involved in, IGI with Pp2B-14D PMID:20561515
- Top2 (Topoisomerase 2): involved in, TAS PMID:10751154
- trem (trade embargo): involved in, IMP PMID:18820465

Genes annotated directly: involved in, IBA (9):
Grip128 Grip163 Grip75 Grip91 RPA1 t-Grip128 t-Grip84 t-Grip91 zuc

Further genes annotated to more specific terms (199):
mus312, mei-218, Nup62, Synd, Spc25, aly, Cks30A, aub, Cap-H2, aust, c(3)G, pbl, Exo84, Kdm5, nudE, Det, Msh6, cort, vib, mei-W68, DCTN1-p150, Ran, gammaCOP, mod(mdg4), ghi,
Pp1-Y1, eIF4G2, wrd, krimp, okr, tsr, Cdk1, baf, Cap-D2, DCTN2-p50, rad50, tef, grau, Arp10, Mcm7, polo, Rab11, mts, Ercc1, mus301, hts, Incenp, Hus1-like, Blm, can,
CG10793, DCTN6-p27, gammaTub23C, msps, Mcm3, Klp3A, Kmn2, Src64B, spn-A, Topors, topi, PpN58A, Ndc80, mamo, CG8679, sti, enc, HP6, Pp2A-29B, Arf6, KrT95D, mei-38, wac, pAbp, yem,
dap, fws, nod, pds5, bond, sa, mia, Cog3, lwr, lok, cpb, mael, fwd, aurB, DCTN3-p24, Rad51D, mus81, spn-B, sub, spn-E, sau, cpa, scra, Nipped-B, SRPK,
east, DCTN4-p62, sgg, tacc, mud, cup, mei-S332, Nup93-1, twe, Klp67A, del, mre11, tefu, asp, hdm, DCTN5-p25, mus304, dhd, thoc5, vilya, alphaCOP, RanGAP, CycG, ssp2, eff,
Yeti, wisp, CG42391, mtrm, chic, cal1, nesd, mei-41, PpD5, rec, uno, cuff, dpa, p53, Cenp-C, PI31, brun, mei-P22, Zw10, wdb, pch2, Syx5, kel, Arf1, gammaTub37C,
Xpc, Pp1-Y2, Grip71, Mcm2, Rab1, SAK, Btk, mei-9, ncd, hyd, Arp1, dia, spn-D, Cog7, cona, tws, Syx13, gwl, Fancd2, tomb, Mer, PpD6, nenya, corolla, Axs,
SA1, Dred, spir, Sse, Klp10A, Rae1, Mcm6, Cap-D3, Nup154, larp, Sec8, vas, fzr2, mgr, CG6664, mei-217, Rint1, Sas-4, solo, Nuf2, lds, orb2, narya, fzy
